SAR1B (Homo sapiens): relations recorded in curated interaction databases

SAR1B interacts with ABHD14B (BioGRID) [PMID 35271311]; ACACA (BioGRID) [PMID 35844135]; ACACB (BioGRID) [PMID 35844135]; ACADM (BioGRID) [PMID 35271311]; ACADSB (BioGRID) [PMID 35271311]; ACLY (BioGRID) [PMID 35271311]; ACOT7 (BioGRID) [PMID 35271311]; ACTN1 (BioGRID) [PMID 35271311]; ACTN4 (BioGRID) [PMID 35271311]; ADCY9 (BioGRID) [PMID 35844135]; ADSL (BioGRID) [PMID 35271311]; AFF2 (BioGRID) [PMID 35844135]; AGPS (BioGRID) [PMID 35271311]; AGR2 (BioGRID) [PMID 30575818]; AK1 (BioGRID) [PMID 35271311]; AK2 (BioGRID) [PMID 35271311]; AKAP1 (BioGRID) [PMID 34079125]; AKR1A1 (BioGRID) [PMID 35271311]; ALDOC (BioGRID) [PMID 35271311]; ANO6 (BioGRID) [PMID 35844135]; ANP32A (BioGRID) [PMID 35271311]; ANP32B (BioGRID) [PMID 35271311]; AP1M1 (BioGRID) [PMID 35271311]; APBB1 (BioGRID) [PMID 35844135]; APEH (BioGRID) [PMID 35271311].
SAR1B interacts with ASNS (BioGRID) [PMID 35271311]; ATF7IP (BioGRID) [PMID 35844135]; ATIC (BioGRID) [PMID 35271311]; ATP2A1 (BioGRID) [PMID 34079125]; ATP5PO (BioGRID) [PMID 35271311]; ATP6V0A2 (BioGRID) [PMID 35844135]; BCAR1 (BioGRID) [PMID 33001583]; BTBD2 (BioGRID) [PMID 33961781]; BTF3 (BioGRID) [PMID 33644029]; BZW1 (BioGRID) [PMID 35271311]; BZW2 (BioGRID) [PMID 35271311]; C1orf35 (BioGRID) [PMID 35844135]; CALCOCO2 (BioGRID) [PMID 33545068]; CALU (BioGRID) [PMID 35271311]; CAMK4 (BioGRID) [PMID 35844135]; CARHSP1 (BioGRID) [PMID 35271311]; CAV1 (BioGRID) [PMID 35844135]; CBLN4 (BioGRID) [PMID 33961781]; CCDC88A (BioGRID) [PMID 35844135]; CCR1 (BioGRID) [PMID 33961781]; CCT3 (BioGRID) [PMID 35844135]; CCT4 (BioGRID) [PMID 35844135]; CCT8 (BioGRID) [PMID 35844135]; CDC73 (BioGRID) [PMID 27462432]; CDK1 (BioGRID) [PMID 35271311].
SAR1B interacts with CDKL5 (BioGRID) [PMID 26186194]; CENPM (BioGRID) [PMID 33961781]; CFAP298 (BioGRID) [PMID 35271311]; CFAP45 (BioGRID) [PMID 33961781]; CFTR (IntAct) [PMID 36012204]; CIDEB (IntAct/BioGRID) [PMID 32296183]; CLIC4 (BioGRID) [PMID 35271311]; COPS7A (BioGRID) [PMID 35271311]; CPVL (BioGRID) [PMID 35271311]; CREB3 (BioGRID) [PMID 21516116]; CTBP1 (BioGRID) [PMID 35844135]; CUL3 (BioGRID) [PMID 35271311]; CXADR (BioGRID) [PMID 35844135]; CYB5R3 (BioGRID) [PMID 35844135]; CYS1 (BioGRID) [PMID 33961781]; DBNL (BioGRID) [PMID 35271311]; DDX3X (BioGRID) [PMID 35844135]; DHFR (BioGRID) [PMID 35271311]; DNAJB6 (BioGRID) [PMID 33961781]; DNAJC16 (BioGRID) [PMID 35844135]; DNM1L (BioGRID) [PMID 35844135]; EBAG9 (BioGRID) [PMID 35844135]; EEF2 (BioGRID) [PMID 35844135]; EIF4H (BioGRID) [PMID 35271311]; ELOVL5 (BioGRID) [PMID 34079125].
SAR1B interacts with EMD (BioGRID) [PMID 35844135]; ERMAP (BioGRID) [PMID 33961781]; ERP44 (BioGRID) [PMID 35271311]; ESD (BioGRID) [PMID 35271311]; ETF1 (BioGRID) [PMID 35271311]; FABP5 (BioGRID) [PMID 35271311]; FADS3 (BioGRID) [PMID 33961781]; FAF2 (BioGRID) [PMID 35844135]; FAM171B (BioGRID) [PMID 33961781]; FAM177A1 (BioGRID) [PMID 26186194]; FARSB (BioGRID) [PMID 35271311]; FASN (BioGRID) [PMID 35271311]; FAT1 (BioGRID) [PMID 35844135]; FCN3 (BioGRID) [PMID 33961781]; FERMT1 (BioGRID) [PMID 35844135]; FGB (BioGRID) [PMID 33961781]; FIBP (BioGRID) [PMID 33961781]; FKBP4 (BioGRID) [PMID 35271311]; FLNA (BioGRID) [PMID 35271311]; FLT3 (IntAct/BioGRID) [PMID 35384245]; FLT4 (IntAct/BioGRID) [PMID 35384245]; FRRS1 (BioGRID) [PMID 35844135]; FUOM (BioGRID) [PMID 33961781]; G6PD (BioGRID) [PMID 35271311]; GANAB (BioGRID) [PMID 35271311].
SAR1B interacts with GAPDH (BioGRID) [PMID 35271311, 35844135]; GART (BioGRID) [PMID 35271311]; GATC (BioGRID) [PMID 33961781]; GATD3 (BioGRID) [PMID 35271311]; GCA (BioGRID) [PMID 35271311]; GDI1 (BioGRID) [PMID 35271311]; GDI2 (BioGRID) [PMID 35271311]; GFM1 (BioGRID) [PMID 35271311]; GHITM (BioGRID) [PMID 33961781]; GINM1 (BioGRID) [PMID 26186194]; GJD3 (BioGRID) [PMID 34079125]; GLO1 (BioGRID) [PMID 35271311]; GLOD4 (BioGRID) [PMID 35271311]; GMPS (BioGRID) [PMID 35271311]; GOLGA3 (BioGRID) [PMID 35844135]; GOLGA5 (BioGRID) [PMID 35844135]; GOLGB1 (BioGRID) [PMID 35844135]; GORASP2 (BioGRID) [PMID 35844135]; GOSR1 (BioGRID) [PMID 35844135]; GSTM5 (BioGRID) [PMID 35271311]; GSX1 (BioGRID) [PMID 33961781]; GTPBP2 (BioGRID) [PMID 35844135]; HINT1 (BioGRID) [PMID 35271311]; HNRNPH1 (BioGRID) [PMID 26344197]; HNRNPK (BioGRID) [PMID 35271311].
SAR1B interacts with HPRT1 (BioGRID) [PMID 35271311]; HSD17B11 (BioGRID) [PMID 34079125]; HSD17B12 (BioGRID) [PMID 35271311]; HSD3B7 (BioGRID) [PMID 34079125]; HSP90B1 (BioGRID) [PMID 35271311]; HSPA4 (BioGRID) [PMID 35271311]; HSPD1 (BioGRID) [PMID 35844135]; IDH1 (BioGRID) [PMID 35271311]; IL1R2 (BioGRID) [PMID 33961781]; INPP5B (BioGRID) [PMID 35844135]; ITGB1 (BioGRID) [PMID 35844135]; JPT1 (BioGRID) [PMID 35271311]; JPT2 (BioGRID) [PMID 35271311]; KIDINS220 (BioGRID) [PMID 35844135]; KIF2C (BioGRID) [PMID 33961781]; KIN (BioGRID) [PMID 35844135]; KRT1 (BioGRID) [PMID 35844135]; KRT9 (BioGRID) [PMID 35844135]; LAMP1 (BioGRID) [PMID 34079125]; LAP3 (BioGRID) [PMID 35271311]; LBR (BioGRID) [PMID 35844135]; LDHA (BioGRID) [PMID 35271311]; LDHB (BioGRID) [PMID 35844135]; LEMD3 (BioGRID) [PMID 35844135]; LRIG3 (BioGRID) [PMID 35844135].
SAR1B interacts with LSM12 (BioGRID) [PMID 35844135]; LTA4H (BioGRID) [PMID 35271311]; LYSMD4 (BioGRID) [PMID 35844135]; MAT2A (BioGRID) [PMID 35271311]; MAVS (BioGRID) [PMID 35844135]; MCCC1 (BioGRID) [PMID 35844135]; MCM7 (BioGRID) [PMID 35844135]; MDH1 (BioGRID) [PMID 35271311]; MID1 (BioGRID) [PMID 33961781]; MPI (BioGRID) [PMID 35271311]; MTCH1 (BioGRID) [PMID 32877691]; MTHFD1 (BioGRID) [PMID 35271311]; MUC16 (BioGRID) [PMID 35844135]; MYH13 (BioGRID) [PMID 35844135]; NAE1 (BioGRID) [PMID 35271311]; NAMPT (BioGRID) [PMID 35271311]; NBR1 (BioGRID) [PMID 33545068]; NCBP2AS2 (BioGRID) [PMID 35844135]; NDC1 (BioGRID) [PMID 35844135]; NDFIP2 (BioGRID) [PMID 33961781]; NME2 (BioGRID) [PMID 35271311]; NPEPPS (BioGRID) [PMID 35271311]; NT5E (IntAct/BioGRID) [PMID 26186194, 28514442, 33961781]; OCLN (BioGRID) [PMID 35844135]; OLA1 (BioGRID) [PMID 35271311].
SAR1B interacts with OR6T1 (BioGRID) [PMID 33961781]; OTULINL (BioGRID) [PMID 31056421]; P4HB (BioGRID) [PMID 35271311]; PAFAH1B1 (BioGRID) [PMID 35271311]; PAICS (BioGRID) [PMID 35271311]; PARK7 (BioGRID) [PMID 35271311]; PC (BioGRID) [PMID 35844135]; PCCA (BioGRID) [PMID 35844135]; PCDH7 (BioGRID) [PMID 35844135]; PCNA (IntAct/BioGRID) [PMID 26030842, 35844135]; PDCD6 (BioGRID) [PMID 26344197]; PDCD6IP (BioGRID) [PMID 35271311, 35844135]; PDIA4 (BioGRID) [PMID 35271311]; PDXDC1 (BioGRID) [PMID 35844135]; PGAM1 (BioGRID) [PMID 35271311]; PGM1 (BioGRID) [PMID 35271311]; PHPT1 (BioGRID) [PMID 35271311]; PIGO (BioGRID) [PMID 33961781]; PILRA (BioGRID) [PMID 26186194]; PINK1 (BioGRID) [PMID 33961781]; PKM (BioGRID) [PMID 35844135]; PKNOX1 (BioGRID) [PMID 26186194]; PLK2 (BioGRID) [PMID 26186194]; PLOD2 (BioGRID) [PMID 35271311]; PLPPR2 (IntAct/BioGRID) [PMID 26186194, 28514442, 33961781].
SAR1B interacts with PON2 (BioGRID) [PMID 26186194]; PPA1 (BioGRID) [PMID 35271311]; PPA2 (BioGRID) [PMID 35271311]; PPIA (BioGRID) [PMID 35271311]; PPM1G (BioGRID) [PMID 35271311]; PRDX2 (BioGRID) [PMID 35271311]; PRDX5 (BioGRID) [PMID 35271311]; PRKDC (BioGRID) [PMID 35844135]; PRMT3 (BioGRID) [PMID 35271311]; PRR25 (BioGRID) [PMID 33961781]; PRRC1 (BioGRID) [PMID 35844135]; PSAT1 (BioGRID) [PMID 35271311]; PSMB5 (BioGRID) [PMID 35271311]; PSMD13 (BioGRID) [PMID 35271311]; PSME1 (BioGRID) [PMID 35271311]; PTS (BioGRID) [PMID 33961781]; PXMP2 (BioGRID) [PMID 34079125]; PYGL (BioGRID) [PMID 35271311]; RAB7A (BioGRID) [PMID 34432599]; RACK1 (BioGRID) [PMID 35844135]; RANBP3 (BioGRID) [PMID 35271311]; RASL11A (BioGRID) [PMID 33961781]; RCN1 (BioGRID) [PMID 35271311]; RMDN1 (BioGRID) [PMID 35271311]; RNF11 (BioGRID) [PMID 33961781].
SAR1B interacts with RNPEP (BioGRID) [PMID 35271311]; ROBO1 (BioGRID) [PMID 35844135]; RPL17 (BioGRID) [PMID 35844135]; RPL18A (BioGRID) [PMID 35844135]; RPL24 (BioGRID) [PMID 35844135]; RPL28 (BioGRID) [PMID 35844135]; RPL3 (BioGRID) [PMID 35844135]; RPL31 (BioGRID) [PMID 35844135]; RPL35A (BioGRID) [PMID 33961781]; RPL4 (BioGRID) [PMID 35844135]; RPL8 (BioGRID) [PMID 35844135]; RPN2 (BioGRID) [PMID 34079125]; RPS14 (BioGRID) [PMID 35844135]; RPS3 (BioGRID) [PMID 35844135]; RPS6 (BioGRID) [PMID 35844135]; RYR2 (BioGRID) [PMID 35844135]; S100A11 (BioGRID) [PMID 35271311]; SAR1A (IntAct/BioGRID) [PMID 28514442, 33961781]; SARS1 (BioGRID) [PMID 35271311]; SCAMP1 (BioGRID) [PMID 35844135]; SCARF2 (BioGRID) [PMID 35844135]; SCYL1 (BioGRID) [PMID 35844135]; SEC13 (BioGRID) [PMID 35844135]; SEC16A (BioGRID) [PMID 35844135]; SEC22B (BioGRID) [PMID 35844135].
SAR1B interacts with SEC23A (BioGRID) [PMID 35844135]; SEC23B (BioGRID) [PMID 35844135]; SEC23IP (BioGRID) [PMID 35844135]; SEC24A (BioGRID) [PMID 35844135]; SEC24B (BioGRID) [PMID 35844135]; SEC24C (BioGRID) [PMID 35844135]; SEC24D (BioGRID) [PMID 35844135]; SEC31A (BioGRID) [PMID 35844135]; SEC61B (BioGRID) [PMID 34079125]; SEC62 (BioGRID) [PMID 34079125]; SENP3 (BioGRID) [PMID 35844135]; SGPL1 (BioGRID) [PMID 33961781]; SHROOM3 (BioGRID) [PMID 35844135]; SLC30A5 (BioGRID) [PMID 35844135]; SLC30A6 (BioGRID) [PMID 35844135]; SLC31A1 (BioGRID) [PMID 33961781]; SLC38A2 (BioGRID) [PMID 35844135]; SMC6 (BioGRID) [PMID 35844135]; SNRNP27 (IntAct/BioGRID) [PMID 28514442, 33961781]; SNX2 (BioGRID) [PMID 35271311]; SPIN1 (BioGRID) [PMID 33961781]; SQSTM1 (BioGRID) [PMID 33545068]; SRPRA (BioGRID) [PMID 35844135]; SRPRB (IntAct/BioGRID) [PMID 26186194, 28514442, 33961781]; SRRT (BioGRID) [PMID 33961781].
SAR1B interacts with STIM1 (BioGRID) [PMID 35844135]; STIM2 (BioGRID) [PMID 35844135]; STOM (BioGRID) [PMID 35844135]; STX5 (BioGRID) [PMID 35844135]; SUCLA2 (BioGRID) [PMID 35271311]; SYT6 (BioGRID) [PMID 33961781]; SYTL4 (BioGRID) [PMID 35844135]; TARS1 (BioGRID) [PMID 35271311]; TBCB (BioGRID) [PMID 35271311]; TCL1B (IntAct/BioGRID) [PMID 26186194, 28514442, 33961781]; TCP1 (BioGRID) [PMID 35271311]; TEX101 (IntAct) [PMID 30097533]; TFG (BioGRID) [PMID 35844135]; TKT (BioGRID) [PMID 35271311]; TLN1 (BioGRID) [PMID 35271311]; TMED10 (BioGRID) [PMID 35271311]; TMED2 (BioGRID) [PMID 35271311]; TMEM115 (BioGRID) [PMID 35844135]; TMEM14B (IntAct/BioGRID) [PMID 32296183]; TMEM175 (BioGRID) [PMID 33961781]; TMEM263 (BioGRID) [PMID 35844135]; TMPO (BioGRID) [PMID 35844135]; TMT1A (BioGRID) [PMID 33961781]; TNPO1 (BioGRID) [PMID 35271311]; TOMM34 (BioGRID) [PMID 35844135].
SAR1B interacts with TPD52L2 (BioGRID) [PMID 35271311]; TRIM67 (BioGRID) [PMID 36215168]; TRIP11 (BioGRID) [PMID 35844135]; TSGA10IP (BioGRID) [PMID 33961781]; TTN (BioGRID) [PMID 35844135]; TUBA8 (BioGRID) [PMID 35271311]; TUBB4A (BioGRID) [PMID 35271311]; TXNDC12 (BioGRID) [PMID 35271311]; UBA2 (BioGRID) [PMID 35271311]; UBA3 (BioGRID) [PMID 35271311]; UBA6 (BioGRID) [PMID 35271311]; UBE2C (BioGRID) [PMID 35271311]; UBE2N (BioGRID) [PMID 35271311]; UBQLN1 (BioGRID) [PMID 35271311]; UCHL1 (BioGRID) [PMID 35271311]; UFC1 (BioGRID) [PMID 35271311]; UFM1 (BioGRID) [PMID 35271311]; USO1 (BioGRID) [PMID 35844135]; USP14 (BioGRID) [PMID 35271311]; USP47 (BioGRID) [PMID 33961781]; VAT1 (BioGRID) [PMID 35271311]; VCAM1 (IntAct) [PMID 22623428]; VCP (BioGRID) [PMID 35271311]; VDAC1 (BioGRID) [PMID 35271311]; VIRMA (BioGRID) [PMID 29507755].
SAR1B interacts with VPS28 (BioGRID) [PMID 33961781]; WDR1 (BioGRID) [PMID 35271311]; XRCC5 (BioGRID) [PMID 35271311]; YTHDF1 (BioGRID) [PMID 33961781]; YWHAE (BioGRID) [PMID 35271311]; ZBTB6 (BioGRID) [PMID 26186194]; ZC3HAV1 (BioGRID) [PMID 35844135]; ZNF3 (BioGRID) [PMID 33961781]; ZRANB1 (BioGRID) [PMID 35944360].
SAR1B is in a complex with PREB (CORUM) [PMID 21836065]; SAR1A (IntAct) [PMID 14681455, 27413010, 30065114, 35101600, 36594468]; SEC13 (IntAct) [PMID 14681455, 27413010, 30065114, 35101600, 36594468]; SEC23A (CORUM) [PMID 21836065]; SEC23IP (CORUM) [PMID 21836065]; SEC24A (IntAct) [PMID 14681455, 27413010, 30065114, 35101600, 36594468]; SEC24B (IntAct/CORUM) [PMID 14681455, 21836065, 27413010, 30065114, 35101600, 36594468]; SEC24C (IntAct) [PMID 14681455, 27413010, 30065114, 35101600, 36594468]; SEC24D (IntAct) [PMID 14681455, 27413010, 30065114, 35101600, 36594468]; SEC31A (IntAct) [PMID 14681455, 27413010, 30065114, 35101600, 36594468]; SEC31B (IntAct) [PMID 14681455, 27413010, 30065114, 35101600, 36594468].